PD229049
Homo sapiens, Probes & Drugs

Targets (11):
- ALDH1A1 (aldehyde dehydrogenase 1 family member A1): biochemical pActivity 4.62
- FTL (ferritin light chain): biochemical pActivity 4.35
- HPGD (15-hydroxyprostaglandin dehydrogenase): biochemical pActivity 4.85
- HSD17B10 (hydroxysteroid 17-beta dehydrogenase 10): biochemical pActivity 4.4
- HTT (huntingtin): biochemical pActivity 4.95
- KDM4E (lysine demethylase 4E): biochemical pActivity 4.4
- MAPT (microtubule associated protein tau): biochemical pActivity 4.9
- RORC (RAR related orphan receptor C): biochemical pActivity 5.05
- SMN1 (survival of motor neuron 1, telomeric): biochemical pActivity 4.45
- TP53 (tumor protein p53): biochemical pActivity 4.9
- TSHR (thyroid stimulating hormone receptor): biochemical pActivity 4.5
